Organism: Homo sapiens
Source: ChEA3 tissue library, urinary
Content: genes co-expressed with the factor in samples of this tissue

Co-expressed genes (300):
MEX3A, UNCX, RCOR2, PIANP, COL26A1, KDM2B, MDK, PLPPR3, MAGED4B, B4GALNT4, SRF, C20orf96, REC8, ST8SIA2, PRR36, LPAR2, NNAT, PAX2, TEAD2, ETV5, SIX2, ANO8, FBN3, CNTFR, EYA1,
SYNGAP1, GPR173, EFS, ECEL1, PCBP4, HOXB5, ZNF423, RNF44, SIX5, ARHGAP33, CCDC88C, COL13A1, SELENOV, ZSCAN1, CTXN1, BRSK1, SSBP3, TGIF2, SLIT1, ATAT1, CACNB3, ZMAT4, MEOX1, WASF3, SLC32A1,
NR2F1, BMPER, LYPD1, COL9A1, JPH4, GPC2, CDH24, PLEKHG4B, IGF2BP2, EHMT2, MFAP2, MMP23B, JUND, GTF2IRD1, RP13-608F4.5, MARCKSL1, C1QTNF4, PLEKHG2, PABPN1, DLG4, HOXC5, SCX, ATN1, DISP3, DPP10,
CRIPTOP7, COL9A2, DBN1, SSBP4, HOXD11, TCF7L1, HOXC6, GDNF, TMEM132D, PTOV1, DCAF15, MEX3D, AKAP8L, IP6K2, AGER, HOXC4, HOXD10, CDH20, KCNN1, SMARCD1, MSI1, RP11-57G22.1, DGKK, GLT1D1, COL2A1,
FGF17, ELAVL4, RP11-281O15.7, STMN1, PCDH15, ZNF496, RCE1, PTMS, PDCD7, EFNB3, SHD, MAMSTR, FGD1, OR51A3P, DPYSL4, ROR2, TCF3, KCNE5, PCDHGC3, CACNB1, INPP5F, CLASRP, C2CD4C, SPSB4, ATXN7L2,
RP11-440D17.2, COPG2, PKDCC, SAMD1, UBE2I, FIZ1, LRRC4B, SALL4, LRP4, PLCG1, HOXD4, HOXC10, XRCC1, UBALD1, AC138969.4, UNC5B, HOXA5, GRIK5, EMID1, BCL9, MEF2B, ZCCHC3, FOXC2, CCDC74B, ADGRL1,
KLHL14, NOVA1, RTF1, MATCAP1, TSPOAP1, H2BW2, KCNH2, NPAS4, UNC5C, DTX3, EFNA4, INTS15, HOXD9, EVL, TRAF4, FZD2, AL513523.1, AL513523.2, CPSF1, AC009336.19, CHRNA1, PI4KAP1, H1-10, BAHCC1, SHISA8,
FAM171A2, RSPO1, NPIPA7, PLD2, PLA2G4B, UBE2R2, ITM2C, NAB2, GNB3, MEST, ADM5, WT1, ZNF362, TMEM100, PCED1A, TRPM5, ANKRD13B, NPIPP1, CNIH2, GABBR1, RHPN1, MXD3, TRIM45, CHRND, MIB2,
CHRNA7, ZMYM3, MMP23A, NLGN2, AUTS2, RTL5, HOXB6, CEP131, OBP2A, HOXA3, NPIPA1, CD276, RP11-1212A22.4, ARGLU1, SBK1, ZSWIM4, SMARCA4, PACS2, CNN2, SMO, TNFRSF25, CHST1, ARHGAP39, ERF, VSTM2B,
USP42, SOBP, DEDD2, CBX8, IGDCC3, PRSS50, CACHD1, ADAMTS7, NUP58P1, NRM, CITED1, OR52R1, PTK7, SINHCAF, FGFR1, PIAS4, LHX1, RP11-524C21.1, SPINDOC, PATZ1, VANGL2, RP11-129O7.2, GOLGA2P7, NECTIN2, GPR3,
ARC, ZNF692, ITGA8, GIGYF1, ZNF219, SOX12, SARS2, WASHC1, STOX2, BCL7A, SEMA4C, MACROH2A2, PCIF1, CYTH2, MMP26, TRABD2B, DNMT3A, JUN, CHTF18, DNM1, NASP, SCG5, CPXM1, MAP2K7, REM2,
MLLT1, ZNF516, FAM156B, NR2F2, PSD2, RAB34, PI4KAP2, IZUMO4, SHC2, ARK2C, FZD7, ZNF385C, HNRNPA0, ZNF821, HOXA2, TTC24, CRTC1, TTC28, SEPTIN6, NCAPGP1, RP4-669L17.8, FSCN1, DMPK, BRINP1, TLE6

Transcription factor: ETV4 (ETS variant transcription factor 4)
